Relations of Homo sapiens LINC01128 in curated interaction databases, through Pathway Commons

LINC01128 interacts with VIRMA (BioGRID) [PMID 29507755].